H3K9me3_T-cell acute lymphoblastic leukemia_hg19_1
Homo sapiens, Harmonizome dataset ENCODE Histone Modification Site Profiles

Set type: histone modification site profile
Association: gene-histone modification site profile associations by modification of histone near gene in cell line
Measurement: histone DNA-binding by ChIP-seq

Genes (2165):
ARPC2, GABPB1-IT1, MTA2, SLITRK5, GALNT13, PDE4B, MKI67, PRDM16, MIR891A, EIF3L, BMI1, DEFB129, EPO, KCTD18, GSTM3, KLHL21, KRTAP9-8, NUP50, METTL25, CDH18, ADM, MRS2P2, MIR523, GUCY1B1, MMS22L,
NDUFC2-KCTD14, CACHD1, PLA2G6, KRTAP4-6, MYBPC1, PCSK7, CLNS1A, ROCK1P1, ACO2, RDH16, RPS4Y2, CASP2, OR10R2, FNDC3A, OR4B1, REPIN1, CEP95, LCE3A, LOC100289673, RBMXL3, MYADML, OR52L1, CRADD, NCOA3, OR1B1,
NEBL, MIR495, LOC100289511, LINC01555, ANKFN1, BOK-AS1, MIR1306, AKR1D1, LINC00472, BASP1, EIF4A1, MEG3, SAMM50, ARHGEF40, DNAAF19, GGNBP2, ALKBH8, SLIT2, SNORD114-3, CDADC1, MIR1282, WASHC3, DCTN3, PHOX2B, IGLL3P,
LAMA1, CCDC169-SOHLH2, ASB4, RAB38, RAB6A, RASAL2, MIR4727, ESRRG, ITM2B, GFRA1, MIR103A2, AGPAT4-IT1, CCDC47, L2HGDH, RETREG3, DNAJA3, PTP4A2, KCNIP4, SNORD76, PBLD, MGC45800, HADHB, MMADHC, LOC643623, IRX2,
KCNJ5-AS1, ELFN1, SDHAF3, ENO4, CMSS1, LOC285593, EIF1AY, MED30, GUCY1A2, COX4I1, RAPH1, RPRD1B, LIPA, MYO16, CEP120, FRRS1L, PIK3R6, SLFN12L, FLG2, MIR4764, PABPC5, ANKRD30A, METTL8, RPL30, SPATA18,
FAM201A, LGMN, HS3ST4, PCDHGC4, MIR605, MAT2A, MRPS33, CADM2, SNORD78, NUDT4B, SAP18, LOC100505549, SLC35G3, SLC1A2, SOCS1, RPS14, SLC22A12, NUP58, RANBP17, CEPT1, FZD7, DZIP1, HNRNPUL1, SOX4, MIR548Y,
CSTF3, KDM5D, ARL5C, AHCYL2, FOXG1, PITPNB, SNX1, CTDSP2, IER5, SNHG15, LOC441455, IL17A, LINC02693, JADE3, N4BP3, CDC7, CDH7, MBD4, CCDC169, CER1, SNORD114-18, ING4, H3C1, LRIF1, RBM45,
KCTD8, CCDC117, RPL26L1, NRG3, CBLN1, DCP1B, DOK6, GRB2, CNOT9, PTGDR, LOC100268168, MIR632, SNORD50B, SNIP1, PRKAR1A, MIR378D2, MYCN, MARCHF1, NUDC, RSPO3, METTL26, COG6, ARHGAP28, GCNT1, ACCSL,
RBMY1A3P, SMIM15, INSM2, RUNX1, MIR888, RBMY1F, ATP9B, SNORD114-17, MTFR1L, FLT3, DDX42, MIR431, LOC100132781, S100A10, MIR3689F, PRMT6, AGPAT4, CERS6, RPL19, CHODL, DNAAF5, LOC642236, SFPQ, SERF2-C15ORF63, MIR4470,
ADCY1, CD84, SOX30, POU4F2, HDAC9, PDIK1L, SERPINA12, CYP1B1, OR6P1, SNAP91, SATL1, MPC2, DEFB128, CCL1, NSG2, CCL18, MAOA, RPRM, PHF20L1, DSCR9, SMARCE1, LOC644656, ANP32A-IT1, LNX2, GULP1,
FAAH2, SNORD75, ARHGAP12, RPL11, RTRAF, CMC2, ADAMTS9, MIR4674, PFKL, MDGA2, SEC16A, KLHL20, OR4M2, LIPT2, RHEB, SNORD114-1, SPACA7, RBMY3AP, RNU5D-1, LINC00442, CLN5, GALNTL6, PTPRM, RTL10, JUNB,
MIR4278, COL6A2, KRT32, LOC100128398, POU5F1P4, DARS1, H2BC20P, CDKL2, ADAT1, LAPTM4B, PCDH9, RTCB, OR2M1P, CHSY3, MAEA, CBLB, IMPG1, DET1, SNHG1, PCP4L1, ATF7, DEFB124, MDM2, DNAJC3, GRIN3A,
RACGAP1P1, LTB4R2, MIR504, BOK, MPP3, ANKRD40, KRR1, BKGD, PUM3, SPEF2, MCUB, MCL1, CTSC, CDH8, KPTN, ATMIN, PTMA, COMMD5, FCN1, MIR3613, CCDC121, DAB1, CYP17A1, MSI2, ACTC1,
PPP1R3G, SMARCD1, ANO3, ANKRD30B, RBX1, BCLAF1, TERB2, PLIN2, MIR2277, HENMT1, CWC15, ATP5MC3, ENOSF1, RFK, FRMD1, LOC285819, CABP5, PAXBP1, FNBP1, MIR127, SLC43A3, ANP32D, CFAP107, PPFIBP2, NEK7,
LDHB, ADSS2, LINC01551, SNX19, ARL4C, FAT2, MDH1, RBM12, MAN2A1, NUP88, INSM1, LOC441666, RBBP6, CATSPERD, OR1F1, MESTIT1, NAPSB, PRKCH, KBTBD7, EMX2OS, BRD7P3, GATA6, GPC6, PRRC2C, AHR,
KCNK9, SNORD114-4, SFSWAP, SLC46A2, SESN3, C1orf52, CLPTM1L, BUB3, BTBD10, NT5DC1, LGR5, DBF4, PAGE5, PTPRN2, POLR2L, LOC374443, MAGI2, SNX14, NIBAN3, SF3B3, OR4D5, CNN3, SORCS3, ARID4A, KRTAP7-1,
CD1A, ABCA5, MROH9, EIF1, CCNB2, HDAC3, ACYP2, C7orf57, AKAP10, RARRES1, COPS5, MIR4473, RABL3, LOC100130451, REG3G, SNORD26, GADD45A, CLEC6A, LINC01194, H2AC14, PSMA3-AS1, AGT, GLO1, OTOL1, KRTAP4-9,
CDS2, JMJD7-PLA2G4B, CARINH, BCAS2, AFF3, AGPS, HLA-E, PCDH20, ORC5, LINC00612, RHOH, BIRC8, GPR6, KIAA1143, ACTL8, SACK1D, KDM3B, CD1D, PTOV1, RNF217-AS1, DUSP4, HPVC1, SHISA3, PTDSS1, SLC2A9,
EHD2, MIR1469, CRIM1, DNMBP, PIGH, OR10H3, OBI1, LRATD1, PGBD1, MIR1281, OR4Q3, LOC401134, BCORP1, MIR4634, TENT2, KCNA4, KHDC1, FAT1, MIR4719, CEP192, KRTAP19-5, ABL2, NUTF2, EXOC1, GPD2,
CCDC71, GSDMD, BMP4, PHYHIPL, CSF2RA, DAOA, SLC15A5, POM121L2, NOL12, PRSS42P, LOC256880, LINC00304, CDC27, KRTAP10-9, KIT, MIR4422, MACROD2, SNORD114-2, MYLK-AS1, MATN3, GUCY1A1, CCDC71L, MLH1, GCC1, DDX60L,
NDC1, BTBD1, ERCC6L2, CALM3, ADTRP, NAXD, SEL1L2, LOC284578, PDE10A, KIAA1549L, PDE7A, GTF2IRD1, MON1A, GAB4, IRX3, PRDM4, BIRC6, MS4A5, DDX3Y, MIR3148, MIR1262, FAM153CP, KLHL22, PCDHA1, HSD17B4,
THAP12, HNRNPU, SPECC1, RNF19B, LCA5, RSRC2, IDH2, EPHA4, EPM2AIP1, C4BPA, MIR3147, GJA1, PPP1R2C, CLK1, PXDC1, SNX5, PDP1, P2RX5, ARHGAP39, SIRPB1, MEGF10, PSMC5, DGKI, GPR135, SNHG5,
SOWAHB, MIR1297, SPATA31H1, PHC3, PRMT5, MIR4776-1, HDGFL1, RPL9, MED4, PLXDC2, MIR4461, SNORD114-19, MIR17HG, MIR556, ARSD, NXPE3, DOCK1, CBLN4, SNORA17A, APOBEC3B, SCARNA18, MAGEB10, IGF1R, IGLL5, FOXQ1,
SMC2, IL32, OR2L13, LOC729911, MAGEC3, AVPR1A, PCSK6, COX10, ARL4A, CYTH4, CD24, CRLF2, CSTF2, POTEH, ANKRD26P1, HSPA8, HCCS, RPAIN, MGME1, APOL6, FBXW8, MAP2K5, CHCHD3, SLC6A14, CLLU1,
KIF26A, LZTR1, AGBL1, H1-0, NRK, ID3, SEC22A, SMIM8, ENO1-AS1, MIR1236, MIR3194, ATRN, KCNG2, CDYL2, LOC286177, PRSS58, PRMT3, MGC12916, MIR1911, DDX31, IGIP, PATE4, SNORD138, PRDM9, RPL13A,
LRG1, LINC00113, FLJ13224, FUT9, LPXN, MTMR9, RBM15, SOSTDC1, PLAC4, CCDC166, NLGN4Y, PSCA, RBM39, MRPL17, MIR4778, JRK, MARCHF3, ADAMTS5, CCL16, SF3B4, GALNT2, LRCH1, MIR3656, MICU2, SNORD30,
PIGK, MIR4289, EDEM1, MIR211, CYP51A1, MESD, HDDC3, OR51I1, SDR42E1, CXADR, SNAP25, MRPL16, NUDT16, DDX28, NONO, ODR4, ACACA, HAUS8, PYGO1, LOC730102, MLPH, EP300, OR2C3, DELEC1, PXMP4,
CRYBA4, C2CD4C, ARID3B, SERBP1, FERD3L, BANK1, C5orf34, RPL23, HYDIN, CHL1, GINS3, MIR4683, MIR142, PSMA7, NSMCE4A, MROH8, TASOR, PGAP3, EDNRA, ARF1, PLAAT5, EBNA1BP2, ANKRD18B, MRPS12, PGGT1B,
NUP93, KARS1, MARCKS, HNRNPD, CEP350, IFT27, CHD2, KLRC1, GPATCH2L, RAD21, KHDRBS2, PCDHB5, DDX5, SNORD1C, SNORD43, CD5, CPNE1, H2AZ1, DOK5, OR2M5, MAP3K2, LOC440461, CLEC14A, MIR218-1, FSIP2,
KIF4A, SAE1, PGLS, SIRT2, ACVR2A, MIR384, FOXP2, FZD8, MINDY3, NIPAL3, MACROD2-AS1, GANAB, RNF180, MIR378C, CIAO2B, PCIF1, FOXB2, GALC, SKA2, BANF2, ITK, MIR3689B, KIF16B, ENTPD4, BCL2,
CABIN1, SLCO5A1, DCAF7, MIR20A, ASZ1, LOC100287944, GRM1, KCMF1, ALKBH5, SNORD27, SOX1, SNORD114-16, SLC16A7, FCMR, ADRA2A, PIAS3, CDKN2B, CSTF2T, SLC35G5, KLRC4, LOC100286922, ANKHD1, GIMAP7, SH3RF3, GOSR1,
SBF1, DDIT4, AKAP11, ATP2C1, DDX55, H2AC8, JAG1, GTF2A1, ERCC5, PDGFRA, SMARCC1, MED15, ASPH, GGH, ASB2, ESD, FAT4, LOC100506172, C11ORF48, HMCN1, SPAG16, SNORD50A, CENATAC, CRSP8P, DNAL4,
LINC00525, LONP1, RCSD1, RPIA, LOC100132352, GBA1LP, MALAT1, EPCIP-AS1, LOC100630918, MIR891B, MST1P2, MIMT1, SEC61B, MFSD11, ADORA2A, SHANK2, ARF5, MIR339, EHF, MCU, ADCY7, FOXR2, YWHAH-AS1, OR10K1, MYO18B,
HMGN3, MCC, ALG1, ENTREP1, FAM135B, DRAM2, MIR519B, LOC389705, INO80, EMG1, RUNDC3B, OGFRL1, LOC441242, GRM7, RP9P, MIR802, DHX40, PHB2, RPL36AL, LOC100131564, LOC100506730, PDZD2, CD40LG, CDIP1, PCDH10,
LOC401177, LYPD1, MVB12B, NDUFAF5, SCIN, KLLN, MIR103B2, ADRA2C, CENPN, OLIG1, GART, SNX16, OR10H4, CD200R1L, NUDT4, CRKL, DCAF6, PCDHB18P, MIR3614, H2BC14, ATP5MG, MIR4514, BACC1, LOX, MASTL,
PIP, SLC25A21, DPP6, HACD2, RNU5E-1, C5orf52, GPR17, CTHRC1, MRPL19, RAD54B, COX7A2, CENPI, SLC27A6, MIR4500HG, SETX, C1orf159, OR4L1, PACRG, GLDN, PRSS38, GTF3C4, PTPRZ1, ELSPBP1, PSMA1, MEOX2,
RPL13AP5, RIMS4, IFT20, IFT46, KNSTRN, BARHL2, NELL1, ROGDI, MIR432, CENPT, NOL8, MIR3928, PHF19, PDK1, MIR376C, AARD, GTPBP10, ATG16L1, RBM26, CCDC59, RPF2, MYO5B, ADH1A, MIR92A1, NKX6-1,
NLRP5, CLEC2A, COG4, LEKR1, CCL14, ECE1, AARSD1, SNORD25, CATSPERE, MIR323B, F3, NRXN1, NKX6-2, DTD2, ACSS3, ENPP2, RGMB, OXR1, C19orf38, MYO9B, SET, SERTAD4-AS1, KLRC4-KLRK1, RNF148, PGK1,
LOC100288911, TSLIG2, PARM1, MIR4275, CHST11, AGGF1, EPHA5, LDOC1, LOC646903, LOC286094, PFKFB2, CDK16, MIRLET7I, DKC1, PEG3, SON, NOX5, BASP1P1, NBAS, GFRA4, CA10, DNAJB1, MLC1, LOC494127, DECR1,
NBPF7P, LOC100499194, MIR4699, DKK1, OR6Y1, GATAD2B, SOX11, RCBTB2, PCDHA3, GID8, KIR2DL3, COPB1, LRFN5, RBM44, APOL3, MIR613, LOC653653, ITGB8, SDF2, SNORD113-4, PTPRO, OR5AR1, CARHSP1, CEP57, FRMD6,
MOV10L1, RAG2, RPA2, PAAF1, RNASE8, ADAR, EIF3IP1, ACP3, CDKN2C, MIR19B1, CFLAR, MRGPRD, KCNS3, PLD4, PCNA, PMVK, SH3GLB2, LINC00652, FA2H, FLJ31662, CFAP276, C22orf46P, PTGR1, NET1, RAC2,
RNASEK, GRIN2A, RAX, FREM2, MGAT2, SLC16A9, OR2AK2, H19, MAGEB2, KCNV2, LIAS, PM20D1, ROBO2, SNORD59B, GPR137C, PACS2, ANKRD30BP2, DRD5, LOC100506207, MCFD2, CELSR3, CDKN1B, MIR3199-1, RXFP3, HS3ST1,
LRIT2, LOC200726, BOD1L2, SNORA70G, MRPS30, LOC100129520, RMP64, PSMD5, NAA11, PSMD14, PLS3, MIR134, CYB5R4, FN3K, CHCHD2, MPHOSPH6, C11orf87, MIR4300, CNTNAP5, INO80E, RFPL4A, PRH1-PRR4, MIR18A, GAS5, C2orf78,
C9orf72, OR4M1, LOC100130849, HIVEP3, PCDHB17P, PC, CHRM2, FTSJ3, HTR2C, PSMB7, SNORA48, NUBPL, MIR4464, MIR4738, HNRNPH3, RPE, LRP6, PAPPA, BPIFA2, ADCY2, FAM76B, DMRTA2, GRIK2, LINC00473, FAM117A,
GABPB1, NAPEPLD, TRMT9B, MIR3610, EIF4E, C9orf57, MTARC2, NUP210P1, GBE1, DAAM1, SNORA70C, CDC37L1, ELMO1, RNF130, LOC100130673, C1RL-AS1, SNORA21, RASD1, CARM1, APP, RPP30, GTSE1-DT, CD300A, SNORD114-13, BTD,
MIR4779, MKX, GRM8, CMA1, CBLN2, OR51M1, NOL4, PGBD5, PSMA6, CCSAP, GOLIM4, ADIPOR2, POU3F4, IFI16, IRF2BP2, FAM30A, SLC38A2, CCT6A, FAM20B, FNBP1L, ALDH3B2, PRKN, DHCR7, CYP4Z2P, DDX11L1,
RNF216, IL18R1, EDRF1, SEMA6D, LACTB, DPM1, DCAF8L2, SELL, LOC100129361, PIM1, FAM181A, PARP14, LIG3, OXGR1, ANP32B, RBBP5, CCL7, CFAP43, KCNT2, METTL13, DNAJC14, CNTN1, H2AC16, KPLCE, BORCS6,
NDUFC2, MSL2, ARL5A, HSPA12A, ITPR3, IL2RB, CWC25, ARSG, EFNB2, AKR7L, SLITRK3, ACER3, H2BW1, TSPOAP1, CCDC82, DDX17, MIR938, RAD51C, MIR4451, OR2L2, FAR1, RBM26-AS1, GTF3C2, CEP72, CLEC2B,
SPATA7, IRS4, OR4P4, DHX9, RRAGB, PRPF39, CHEK2P2, EPHA3, MIR4480, CCDC180, PLPPR1, AARS1, NKIRAS2, NBPF15, LOC100130298, RELL2, FAAH, DCLK1, KCND2, PIP5K1A, COPS7B, H1-5, ARHGEF2, LOC440600, CCDC157,
KIF11, SPAM1, LINC00272, FGF2, COQ5, CAAP1, ELAPOR1, CEBPD, RGS22, NKX3-2, HDAC4, GNRH1, AADAT, SERTAD4, PFN2, LINC00477, PEX12, GPR82, FGF5, LINC01465, HMGB2, CEP15, INTS6, ACTB, DDX11L9,
NOC3L, AGTRAP, PIP5K1P1, KLF3, EPHA7, SEC61G, NRAS, INVS, LOC100288748, MBL2, ATXN10, HNRNPA2B1, GALNT12, SLC35A3, LRR1, PRKD1, CEP152, DIO3, SNRPD3, EFCAB10, MIR890, MED19, AMN1, FAT3, GPN1,
SHLD1, RIPK4, LINC01559, SLC33A1, OR4X2, LAMB1, CLDND1, RPS25, SLC35B3, SNORD74, R3HCC1L, KISS1, ANKRD36BP2, HDDC2, LOC100505715, ASCC2, OR4N3P, MCM3AP, OR4K1, PEX7, NUDT13, OR5D18, KLC1, LOC392364, PAX9,
BSDC1, MIS18BP1, DDX39B, NUP214, CDC45, CEP76, MIR3618, MIR708, BDNF, OR4C6, RPN2, OR1J4, ARL8B, BLOC1S1-RDH5, CA8, GNAI3, CCDC30, CTBP1-DT, MIR1301, CBR1, RB1, GLRB, DENND2D, CYBC1, SNORA9,
OR1D2, SIRPD, PDE3B, PDGFD, HDAC6, GOLGA5, EMC8, LOC100507217, SNORA80E, ITM2A, HSPA2, PPIG, HGC6.3, OR1L1, JRKL, LEF1, ATP5F1EP2, SGTA, LINC02872, CYB561A3, MIR4743, CSNK2A1, CISH, CABCOCO1, GTF3C5,
CFTR, AAK1, LOC641746, RAMAC, GOLPH3, ADAMTS19, MEP1A, ARIH1, KRTAP4-4, HSF5, SNORD29, NUP85, RAD9B, SEPTIN11, NCOA7, SLC50A1, GPR65, ORC3, C1orf174, FLJ36000, SIK2, FBN2, LOC645166, DYNLRB2, LIN7A,
LOC646214, MIR17, PLEKHG7, RAB20, KLHL34, ACOT7, PCDHGA6, LOC93622, ADNP, NKTR, ENAM, CYP26B1, CCNB1IP1, OR10A6, MIR3977, HNRNPUL2-BSCL2, C22orf39, GOLGB1, IL36A, PKDREJ, SEMA6A, FTO, CTAGE10P, PCDH8, RPN1,
SNORD114-5, GALR1, MIR636, ARHGDIA, EXOC5, GRID1, MIR133B, SIM1, PRDM14, SLC35F1, NBPF10, H1-6, ANKRD1, HPS4, ATP6V1E1, SGMS1, LYSMD2, BRD1, OR4D1, MIR19A, MAPK3, BBC3, ANXA3, PRMT9, MIR3689E,
RAB7A, HIRIP3, POLE4, JMJD7, MIR3134, BRSK2, LDHA, RASL11B, GDNF, S1PR2, INSIG1, SASH3, FOXI2, SLC38A10, GGA1, SKOR1, ALKBH3, CCDC150, COL25A1, SLC66A1LP, OR10A5, SLC3A2, DUS2, GPBP1L1, LOC100506321,
MIR663A, HNRNPUL2, RPF1, PPM1F, ARHGAP8, EML4, HSDL1, CD7, SMG6, PSD4, KCNA3, MSR1, ERBB2, NMD3, DYNLL2, MLNR, MROH7-TTC4, CCNA1, DENND4A, BASP1-AS1, CSDE1, SNRPD1, PIAS1, ID2, ADAM10,
FDXR, GNA15, MIR4264, PPARA, MIR572, PTGER4, EMID1, SNORD113-2, GRSF1, ANKRD26P3, PSMB6, PGK2, CLGN, ADAMTS1, RNU5F-1, NACA2, ANKK1, MIR3689D1, SERP1, ENO1, SLC6A2, KRTAP10-5, ACOX3, GRIK1-AS2, DACT2,
JHY, SEMA5A, GRAP2, PCDHB6, MIR4303, DRG1, MIR485, PEX26, LITAF, HLTF, COX16, KL, HS3ST3B1, KDM4D, FAM3B, DNAJB11, CYP19A1, SAMD5, AP1B1, GVINP1, MROH7, ADAM30, SAV1, PEG10, SNORD114-15,
LEP, KRTAP4-12, SCARNA17, KLHL9, DEK, CD3D, PRC1, SLC25A3, SLC38A9, ARPP21, ALDH5A1, BEND6, SNORD22, MTRF1, MIR618, RSL24D1, NPR3, CRH, GLIS3, SIT1, CTDP1, PLEKHA5, ECPAS, CBX3, SFI1,
MICU3, ERP44, EXD1, C2CD4B, ADAMTS20, CNNM1, LOC729970, M6PR, SALL1, REM1, DCAF12L2, SLC45A2, CACNB4, SALL4, HUS1, YJU2B, FANCL, RNF214, EPCIP, DCAF8L1, AVPR1B, NDUFS4, LDLRAD2, NEXMIF, CCDC136,
CCDC86, CUL2, COCH, RNF216P1, GTSE1, CD99P1, LOC339874, GNL3L, MIR4734, EPHX2, MIR3199-2, OR4K5, IL9R, MRPS22, NCOR1P1, ALKAL1, SDHAF4, RND3, ANKHD1-EIF4EBP3, ABCE1, OR2T33, CFAP69, IMP3, PRR23C, H4C3,
CFAP91, C1orf50, ACAA2, GMNN, PPP1R3B, EZR, ABO, SLC6A5, ACTR3B, SHISA6, KIF27, MNS1, CRIPAK, OXTR, FOXD3, SLC35G1, KCNS2, LRPAP1, MIR3689D2, LINC03147, AMN, RTL6, SARS2, MIR622, MIR3678,
ESYT2, MIF, POM121L12, P2RY10, GLRX2, MS4A2, OGFOD1, G2E3, BMPER, CTSL, PCTP, DDX59, API5, CCDC90B, MIR223, GPATCH8, MIS12, MGA, RBM17, C1orf115, EBF2, ABCC4, SNORD113-5, SERPINI1, G3BP1,
MMD, H4C11, RSRC1, GIMAP5, IFT122, OR51S1, LMAN1, LPCAT2, POLR2M, SPECC1L, CD38, BRINP1, MIR4675, SCRN1, ADCY8, MIR32, NRG1, H2AC18, NGDN, ADAM12, RPL22, AEBP2, H2AX, MIR4766, SNRPF,
RGS1, GPHN, MIR668, ATF7IP2, ARL5B, FGD3, LMF2, RPL3, ANKRD18A, KIF15, MYEF2, DNAJC28, FOXO3B, ERCC6L2-AS1, ABCC8, PDZD11, SNORD31, NR4A3, ARHGAP44, EXOSC2, OCRL, DBIL5P2, CHP1, CDH11, ICOS,
ANKRD18DP, CDH2, ATP2B1, LOC729506, SNORD77, H4C6, N4BP2L2, GRIA2, LALBA, IP6K2, HS6ST3, NOTCH1, LY6H, LIN28B, ASCL1, SPATA31F2P, RAB3C, LOC100506713, SLC13A5, BCL2L1, MNDA, RIMBP2, MIR4290, KRTAP1-1, LOC100190940,
PER3P1, EWSR1, GTPBP1, MIR543, C8orf44, C9orf163, MYL12B, PHAX, MYB, CCDC185, RAB32, LOC100270804, SNPH, ATG4B, DERL2, MIR548X, P3H1, OR2AT4, JAML, GTF2E1, SNRPB2, RBM25, H1-4, NCAM2, MIR452,
MIR3658, KLF4, LRRTM1, KLKB1, MAPKAPK3, IRX2-DT, CD53, MEST, CD300LD-AS1, RGS17, MIR3689C, HEPHL1, POLR1D, MIR3175, ASB18, MIEF1, MPPED2, C1orf74, CENPP, COMT, KANSL3, MAGI2-AS3, KRTAP9-3, COX7C, CDCA4,
MIR218-2, RAB11FIP1, CACNA2D3, PYY2, RGCC, KRTAP19-2, MIR659, MACF1, ACTBL2, MR1, HSD17B12, NOLC1, MIR136, CADPS, EPG5, RYBP, CRACD, MYRIP, ASTN1, SNHG7, FOXRED2, ELL2, MIR3917, JUN, NUFIP2,
ATP5IF1, LINC00421, LCK, KBTBD6, APPBP2, L3MBTL4, HADHA, SNORA80B, ESRP1, DDI1, GPR37, CCDC40, PHGDH, ARV1, CDIN1, NRBP2, NEB, NINL, OAZ2, KCNN2, PDCD10, LRRC3, HSBP1, SLC22A3, SNORD44,
SEC11C, KIAA1328, OR2T1, MIR203B, SP5, EFTUD2, ATP5F1B, FN3KRP, FOXA2, RUNX1T1, INE1, IFT88, ERVMER34-1, ADAM17, NDUFA6, RRP15, DEFA3, PHF5A, MOCS3, BCL2L13, CDC73, NEO1, FGF13, LINC00028, IL3RA,
RASGRF2, RPGRIP1L, SPC25, GARIN5A, OR5P3, PARP8, LPA, OSMR, SF3A1, MIR3689A, BRINP2, MIR4685, PAX1, ANKRD34C, PTF1A, OR10A4, ONECUT1, SNORD115-48, EXO5, DSC3, ERICH3, CECR7, GNAI1, ANAPC10, ADAMTS9-AS2,
CYP26C1, DGKQ, PSAP, NKX2-8, SNORD113-6, PATE2, COA4, MSS51, MPP1, CHI3L2, KLKP1, KMT2E, C8orf44-SGK3, MEPCE, PANK2, KIF13B, CDK5RAP2, PSPC1, CYTH3, DGCR5, CCDC54, DNAJC7, FEZF2, EBF1, LINC00588,
FAM170A, MIR433, BLOC1S1, LOC150935, PRH2, KNTC1, SBF1P1, RNF185, SLA, BCAR3, CES2, MAPK1IP1L, LOC100500773, DMC1, SORCS1, NHSL1-AS1, PTEN, MIR382, MAB21L2, ATP5PB, EPHA6, FAM47A, AP5M1, AKR1B1, CDKN3,
APBA3, RAB39A, NPBWR1, KIAA1217, FEM1C, OSM, OR8B8, IRX5, ADAMTSL3, ATXN1, ESF1, MSX2, EIF2AK4, PAG1, CDR1, EIF2A, FIP1L1, DTD1, P2RX2, PSMB1, LOC643339, KRT38, NR0B1, EID1, RNASEH2B,
GSPT2, SHANK3, OPN1SW, CNTNAP2, RIC8B, FANK1, OR13F1, DUT, HTR2B, MS4A6A, DR1, RARS2, ENDOD1, METTL3, PAPOLA, HMGCS1, HTR1A, P2RX5-TAX1BP3, MRPS18A, CDK10, MIR4515, MIR203A, AURKB, EGLN3, CTSLP8,
OR4C11, PCGF2, C1orf21, MAPK4, MIR1204, DEUP1, CTXN2, LAS1L, CFAP57, DEFA6, MIER2, CD3G, CYB5A, PRG4, LOC441601, MTMR3, HACD3, NUDT22, NUDT21, GABRA4, GRK2, H2BC8, NPY1R, FAH, NXPH2,
MON2, CALY, ACTG1, LOC255654, ADGRG6, CCNL1, MTARC1, DPP4, RHBDD3, PLSCR2, DMAC2L, MTX3, MAMLD1, BEND4, RBMY2FP, HACL1, GBP5, PPM1B, GAS2L3, CTSO, NR1I3, MIR4736, SEC22C, EIF2B2, IFNA8,
FAM181B, ONECUT2, KCNQ1OT1, DOCK2, NOXRED1, H2BC5, COX17, RPS6KC1, NCKAP1L, ASCC3, CHM, RUNDC1, PSMD7, H2AZ2, GPR50, RAD21-AS1, SNORD28, CEP19, ADGRE4P, LRRFIP2, LOC728819, FMNL2, ATP5F1E, CYP2J2, IFNW1,
MOB3B, CNR1, COL24A1, SLC30A10, RNF111, SNORA17B, MEP1B, ICE2, CFAP90, LOC286370, LRRC3B, MIR4436A, RNF168, LOC401320, ATP6V0A1, LDLR, ACSM3, NEAT1, ALG2, LOC100507600, CST13P, NACA, MIR4322, ARPP19, ABCC12,
PSPH, DDX10, LOC284395, DORIP1, RFWD3, CCDC9, OR2T12, GFAP, DIDO1, GPRASP2, PCNA-AS1, PIP4K2C, SLC16A6, SNORD59A, LOC654342, ADAM7, POLH, MLLT3, SLC25A40, OR5I1, MLLT6, LOC643441, ABCA13, MIR1206, EFNA5,
MIR525, CPB2, GUCD1, RANBP10, CIB3, PRR11, CAPS2, NRBF2, H4C1, PRR16, FEM1B, MRPL54, RNASEK-C17orf49, PTGES3, GRID2, GP5, HMGXB4, BTG3, MED9, SLC9C2, LOC100130691, FLJ37035, GNB1L, SAMSN1, IL17D,
EGFEM1P, DSC2, PRKACG, OR4A16, SHC3, MIR4457, GREM1, LUZP4, OR4K17, LOC644936, RANBP1, DENND6B, NOVA1, NPC1, TENT5A, PNRC2, NUDT15, RAD21L1, SGCE, PRKAR1B, RASL10A, ARHGAP30, PIGX, ANKRD54, NCAPH2,
MMP16, RFC2, PRDM2, DEFB123, IFTAP, SNORD114-14, LRP1B, SLC26A4, SCAMP3, GCAT, LYPD6, IMMT, MIR658, LIX1L, PGR
